GO term: phosphatidic acid transfer activity
Species: Saccharomyces cerevisiae S288C
Database: Gene Ontology annotations
Description: Removes a phosphatidic acid from a membrane or a monolayer lipid particle, transports it through the aqueous phase while protected in a hydrophobic pocket, and brings it to an acceptor membrane or lipid particle. Phosphatidic acid refers to a glycophospholipids with, in general, a saturated fatty acid bonded to carbon-1, an unsaturated fatty acid bonded to carbon-2, and a phosphate group bonded to carbon-3.
Identifier: GO:1990050
Synonyms: intermembrane PA transfer activity; phosphatidic acid carrier activity
Parent terms: is a phospholipid transfer activity
Aspect: molecular function
Evidence codes: IBA biological aspect of ancestor; IDA direct assay; IMP mutant phenotype

Genes annotated directly (3):
- UPS1 (Ups1p): enables, IDA (part of intermembrane phospholipid transfer) PMID:23042293; IMP (part of intermembrane phospholipid transfer) PMID:23042293; IBA
- UPS2 (Ups2p): enables, IBA
- UPS3 (Ups3p): enables, IBA
